postganglionic parasympathetic fiber development
Sus scrofa, Gene Ontology annotations

The process whose specific outcome is the progression of the postganglionic portion of the parasympathetic fiber over time, from its formation to the mature structure. The parasympathetic fiber is one of the two divisions of the vertebrate autonomic nervous system. Parasympathetic nerves emerge cranially as pre ganglionic fibers from oculomotor, facial, glossopharyngeal and vagus and from the sacral region of the spinal cord. Most neurons are cholinergic and responses are mediated by muscarinic receptors. The parasympathetic system innervates, for example: salivary glands, thoracic and abdominal viscera, bladder and genitalia.

Identifier: GO:0021784
Parent terms: is a autonomic nervous system development; part of peripheral nervous system development; part of parasympathetic nervous system development
Aspect: biological process
Evidence codes: IEA electronic annotation

Genes annotated directly (1):
- GDNF (glial cell derived neurotrophic factor): involved in, IEA
